Set: FSH Action in Polycystic Ovary Syndrome
Species: Homo sapiens
Database: Enrichr library Elsevier Pathway Collection
Set type: genes taking part in a curated pathway
Resource: http://www.transgene.ru/disease-pathways/

Genes (21):
AKT1, AMH, BRAF, CREB1, FOS, FOXO1, FSHR, GATA4, GNAS, ITPR1, JUN, MAP2K1, MAP2K2, MAPK1, MAPK3, MAPKAPK2, PDPK1, PLCB1, RAP1A, RASGRF1, SRF
